Transcription factor: CTCF (CCCTC-binding factor)
Species: Homo sapiens
Database: ChEA3, Enrichr query co-occurrence library
Content: the 300 genes that most often appear with the factor in gene lists submitted for enrichment analysis

Co-occurring genes (297):
EP300 NCOA3 CREBBP SMARCA4 ARID1A ADNP TBL1XR1 SRCAP ANKRD11 CHD2 MYC PTEN CUL3 HNRNPU KMT2C SMC3 ARID1B FOXP1 YY1 KDM5B DYRK1A RAD21 CTNNB1 EGR1 EZH2
BHLHE40 TCF7L1 DNMT3A TCF7L2 SIN3A SP1 TRIM28 EPRS1 TOP1 POLR1B ERBIN SMARCC1 BCL11A NCOR1 LRIG1 DEK XPO1 DNMT1 CHD4 KPNB1 SRRM2 DDR2 TRAF3 JUN NIPBL
POGZ NUCLEOLIN ASH1L BPTF DHX15 HNRNPA2B1 MED13L AURKB CTDSP2 SETD5 ILF2 DHX9 SUZ12 KMT2E SF3B1 TNRC6B TRIO SP3 SFPQ BAZ1B RBM39 TMPO CHD1 SMAD4 TOP2A
DDX3X FOS PIK3R1 CREB1 MYH10 UBTF HDAC2 GNPDA1 PBRM1 PDPK1 SMC1A KMT5B NCKAP1 MRPS7 NUP153 NR3C1 HOOK2 HMGB2 FBXO11 MYH9 CUL1 HNRNPD SMARCA5 SRSF1 HSPA8
SMARCC2 LMNB1 PCNA GTF2I USP7 POLR1G CHD8 NCOA6 SMC4 TRA2B PARP1 TCF12 RNASE12 MAPK1 ATP2A2 KMT2A STAT3 DDX5 TRIP12 EIF6 PABPC1 BCLAF1 HIF1A PKN1 ATP1B1
PXDN MATR3 DDX21 PHF2 PMEPA1 LBR HSP90AB1 FUBP1 SYNCRIP PPM1D UBR5 MCM6 EFNA2 NFIB MCM7 HNRNPR MBNL1 STAT1 BRCA1 MYO9B POLR2A INTS6 HHAT HNRNPAB ARHGAP5
SMAD3 PSMD12 SET GSK3B SMARCA2 DDX17 HNRNPM VCP CUX1 SRSF3 WAC KDM6B MCM3 SMAD2 CEBPB HNRNPF MKI67 YWHAZ CBX5 RFX7 HNRNPK ATP1A1 NPM1 HMGB1 ATRX
CHD7 PSIP1 HNRNPH1 NSD1 SETD2 TUBB2A CSDE1 USP1 ACTB WNK1 KHDRBS1 TP53 NFKB1 PDS5A CAPRIN1 TOP2B ARID2 PRKDC MRPS12 MSH6 SRSF2 HDAC1 TRIM33 MCM5 ILF3
HSP90AA1 ZNF148 POLR1A GSE1 HNRNPL HUWE1 MAX GTPBP4 JUND NSD2 CCNB1 RAB2A PLK1 PTBP1 YBX1 SERBP1 DDX6 RRM2 PUM1 DOT1L PITRM1 EEF2 CHD3 SPAST NFE2L2
CSE1L CNOT1 SLTM THRAP3 NAA15 CDKN1B KAT6A FOXO3 CHD6 LUC7L3 NUAK1 PDS5B EWSR1 PUM2 NCOR2 TAF4 CDK12 PRNP PNN MSH2 JUNB SPAG9 SRSF7 HSPA9 KDM1A
HSPA5 CBFB NONO PRPF8 HNRNPC SLC38A2 RUNX1 NFATC3 PTMA PCBP1 IGF1R FUS QRICH1 RB1 SIRT1 HMGA1 CLTC KPNA2 SSRP1 YWHAE MCM4 ZFHX3 HSPD1 CKAP5 SRSF6
MDM2 KAT6B NUCKS1 PHF21A JARID2 TARDBP ANP32E SLC19A1 GNAS MCL1 RBBP4 CCND1 ETS1 SUCLG2 HCFC1 BIRC6 KIF11 NAP1L1 AHCTF1 FOSL2 BRD2 PSMA7
